# siRNA 3'-end processing

Organism: Canis lupus familiaris
Source: Gene Ontology annotations
Aspect: biological process
Evidence codes: IBA biological aspect of ancestor; IEA electronic annotation

The process of forming the mature 3' end of a siRNA molecule.

Genes annotated directly (2):
- PARN (poly(A)-specific ribonuclease): involved in, IEA
- PNLDC1 (PARN like ribonuclease domain containing exonuclease 1): involved in, IBA; IEA

Identifier: GO:1990432
Synonyms: siRNA 3' end processing; small interfering RNA 3'-end processing
Parent terms: is a regulatory ncRNA 3'-end processing
